# mitochondrial ribonuclease P complex

Organism: Gallus gallus
Source: Gene Ontology annotations
Aspect: cellular component
Evidence codes: IBA biological aspect of ancestor; IEA electronic annotation

A ribonuclease P complex located in the mitochondrion of a eukaryotic cell, where it catalyzes the 5' endonucleolytic cleavage of precursor tRNAs to yield mature tRNAs. The subunit composition of mitochondrial ribonuclease P complexes varies between species. The complex contains a single RNA molecule and a single protein molecule in yeast (PMID:12045094), but comprises three proteins and lacks an RNA component in humans.

Genes annotated directly (2):
- PRORP (protein only RNase P catalytic subunit): part of, IBA; IEA
- TRMT10C (tRNA methyltransferase 10C, mitochondrial RNase P subunit): part of, IEA

Identifier: GO:0030678
Synonyms: mitochondrial RNase P complex
Parent terms: is a ribonuclease P complex; is a mitochondrial protein-containing complex
